Organism: Homo sapiens
Source: Enrichr library Rare Diseases AutoRIF Gene Lists
Set type: genes associated with a disease
Resource: https://amp.pharm.mssm.edu/geneshot/

Genes (9):
- EXOSC3 (exosome component 3)
- HP (haptoglobin)
- MIA (MIA SH3 domain containing)
- SKI (SKI proto-oncogene)
- SKIC2 (SKI2 subunit of superkiller complex)
- SKIC3 (SKI3 subunit of superkiller complex)
- STAR (steroidogenic acute regulatory protein)
- TPR (translocated promoter region, nuclear basket protein)
- TTC7A (tetratricopeptide repeat domain 7A)

Set: Tricho-hepato-enteric syndrome
